# PD189089

Organism: Homo sapiens
Source: Probes & Drugs

Targets (9):
- GRIN2A (glutamate ionotropic receptor NMDA type subunit 2A): biochemical pActivity 4.7
- GRIN2B (glutamate ionotropic receptor NMDA type subunit 2B): biochemical pActivity 4.7
- GRIN1 (glutamate ionotropic receptor NMDA type subunit 1): biochemical pActivity 4.7
- SCN2A (sodium voltage-gated channel alpha subunit 2): biochemical pActivity 5.04
- GRIN2D (glutamate ionotropic receptor NMDA type subunit 2D): biochemical pActivity 4.7
- SIGMAR1 (sigma receptor chaperone 1): biochemical pActivity 6.53
- GRIN2C (glutamate ionotropic receptor NMDA type subunit 2C): biochemical pActivity 4.7
- GRIN3B (glutamate ionotropic receptor NMDA type subunit 3B): biochemical pActivity 4.7
- GRIN3A (glutamate ionotropic receptor NMDA type subunit 3A): biochemical pActivity 4.7
